Therapeutic Target Database, successful target

Drugs by highest clinical status
Approved: Pitolisant (agonist)
Phase 3: SUVN-G3031 (antagonist)
Phase 2: JNJ-17216498 (antagonist); GSK239512 (antagonist); JNJ-39220675 (antagonist); AZD-5213 (antagonist); Bavisant (antagonist); ABT-288 (modulator); SAR-110894 (antagonist); ABT-652 (modulator); S-38093 (antagonist)
Phase 1: MK-7288 (agonist); ABT-239 (antagonist); APD-916 (antagonist); MK-3134 (agonist); HPP404 (antagonist); Irdabisant (antagonist)
Clinical trial: MK-0249 (agonist)
Patented: Piperazine carbamate/urea derivative 5 (ligand); Piperazine carbamate/urea derivative 3 (ligand); PMID29334795-Compound-28; Acrylamide compound 3; Phenylsulfonyl derivative 2 (inhibitor); Acrylamide compound 2; PMID29334795-Compound-57; PMID29334795-Compound-56; PMID29334795-Compound-55; Phenoxypiperidine derivative 2; PMID29334795-Compound-58; Biphenyl derivative 4; PMID29334795-Compound-22 (agonis; inverse agonist); 4-benzylidene-1-(cyclobutylo)piperidine derivative 1; Phenylsulfonyl derivative 3 (inhibitor); Acrylamide compound 4; PMID29334795-Compound-24 (inverse agonist); Triazolo-benzodiazepine derivative 1 (ligand); PMID29334795-Compound-21; Piperazine carbamate/urea derivative 2 (ligand); Pyridazin-3(2H)-one derivative 1 (inverse agonist); Piperazine carbamate/urea derivative 4 (ligand); Acrylamide compound 1; Piperazine carbamate/urea derivative 1 (ligand); Phenoxypiperidine derivative 1; Piperazine carbamate/urea derivative 7 (ligand); PMID29334795-Compound-23 (inverse agonist); Triazolo-benzodiazepine derivative 2 (ligand); PMID29334795-Compound-25 (inverse agonist); Piperazine carbamate/urea derivative 6 (ligand); Steroidal carboxamide derivative 1; Phenylsulfonyl derivative 1 (inhibitor); Phenylsulfonyl derivative 4 (inhibitor); PMID29334795-Compound-67 (inhibitor); Benzo[d]oxazol-2(3H)-one derivative 2 (inhibitor); PMID29334795-Compound-62 (inhibitor); Benzo[d]oxazol-2(3H)-one derivative 3 (inhibitor); PMID29334795-Compound-66 (inhibitor); Benzo[d]oxazol-2(3H)-one derivative 1 (inhibitor); PMID29334795-Compound-61; Piperidine derivative 1
Discontinued in Phase 2: BP-2.94 (modulator); Cipralisant (binder); GSK835726 (antagonist)
Discontinued in Phase 1: SAR-152954 (antagonist); GSK1004723 (antagonist)
Terminated: GT-2203 (agonist); GT-2016 (inhibitor); UCL-1390 (antagonist); GR-175737 (inhibitor); Thioperamide (antagonist)
Investigative: Proxyfan (antagonist); (S)-1-(4-nitrophenethyl)-2-methylpyrrolidine (inhibitor); 2-(3-Methyl-3H-imidazol-4-yl)-ethylamine (inhibitor); 4-(7,7-Dimethyl-oct-3-ynyl)-1H-imidazole (inhibitor); 1-[2-(2,4,6-trimethyl-phenyl)-ethyl]-pyrrolidine (inhibitor); VUF 5681 (antagonist); 4-((2S,3R)-2-Methyl-pyrrolidin-3-yl)-1H-imidazole (inhibitor); (R)-3-(2-(2-methylpyrrolidin-1-yl)ethyl)pyridine (inhibitor); 2-(2-(pyrrolidin-1-yl)ethyl)pyridine (inhibitor); 5-(2-(pyrrolidin-1-yl)ethyl)isothiazole (inhibitor); (S)-4-(2-(2-methylpyrrolidin-1-yl)ethyl)pyridine (inhibitor); 4-(2-(Phenylamino)ethyl)-1H-imidazole (inhibitor); 4-(6-Cyclohexyl-hex-3-ynyl)-1H-imidazole (inhibitor); (1R,2R)-2-(1H-Imidazol-4-yl)-1-methyl-propylamine (inhibitor); JNJ-5207852 (antagonist); 4-[3-(4-Ethynyl-phenoxy)-propyl]-1H-imidazole (inhibitor); 1-(3-(2-(3-methoxyphenoxy)ethoxy)propyl)azepane (inhibitor); 2-(2-(pyrrolidin-1-yl)ethyl)-1H-indole (inhibitor); ST-1025 (inhibitor); (R)-2-methyl-1-(2-m-tolyl-ethyl)-pyrrolidine (inhibitor); 4-(8-Phenyl-oct-3-ynyl)-1H-imidazole (inhibitor); 1-(2-p-tolyl-ethyl)-pyrrolidine (inhibitor); A-304121 (antagonist); 2-(2-(pyrrolidin-1-yl)ethyl)phenol (inhibitor); 4-isopropyl-2-(phenoxymethyl)morpholine (inhibitor); (R)-2-methyl-1-(2-p-tolyl-ethyl)-pyrrolidine (inhibitor); Methimepip (agonist); (S)-1-(2-methoxyphenethyl)-2-methylpyrrolidine (inhibitor); 2-[4-(1-Ethyl-propyl)-piperazin-1-yl]-quinoline (inhibitor); CARCININE (inhibitor); VUF5391 (antagonist); SCH79687 (antagonist); 1-(3-methoxyphenethyl)pyrrolidine (inhibitor); 5-phenyl-2-(4-(piperidin-1-yl)butyl)oxazole (inhibitor); 4-(2-(Cyclohexylamino)ethyl)-1H-imidazole (inhibitor); 4-Benzyl-1-[3-phenylpropoxy)propyl]piperidine (inhibitor); IODOPROXYFAN (inhibitor); 4-Hex-3-ynyl-1H-imidazole (inhibitor); FUB-130 (antagonist); 1-(3-(3-phenylpropoxy)propyl)piperidine (inhibitor); JB 98064 (antagonist); UCL-2138 (inhibitor); Immethridine (agonist); 4-((2R,3S)-2-Methyl-pyrrolidin-3-yl)-1H-imidazole (inhibitor); 4-(2-(3,4-Dimethylphenylamino)ethyl)-1H-imidazole (inhibitor); 4-(2-(pyrrolidin-1-yl)ethyl)pyridine (inhibitor); GSK-334429 (antagonist); (R)-2-(2-(2-methylpyrrolidin-1-yl)ethyl)pyridine (inhibitor); 1-(2-m-tolyl-ethyl)-pyrrolidine (inhibitor); 1-(3-(4-(2-fluoroethyl)phenoxy)propyl)piperidine (inhibitor); 4-(7-Methyl-oct-3-ynyl)-1H-imidazole (inhibitor); impentamine (agonist); imbutamine (agonist); (S)-2-(2-(2-methylpyrrolidin-1-yl)ethyl)pyridine (inhibitor); Aerophobin-1 (inhibitor); 2-(4-Cyclopentyl-piperazin-1-yl)-quinoline (inhibitor); Des-bromoaplysamine-1 (inhibitor); VUF-10214 (inhibitor); 4-Propyl-1-[3-(phenylpropoxy)propyl]piperidine (inhibitor); [123I]iodoproxyfan (antagonist)
Investigative: (S)-1-(3-methoxyphenethyl)-2-methylpyrrolidine (inhibitor); VUF-5297 (inhibitor); 2-(4-Isopropyl-piperazin-1-yl)-quinoline (inhibitor); (S)-3-(1H-imidazol-4-yl)propyl sec-butylcarbamate (inhibitor); GSK189254A (antagonist); (R)-1-(3-methoxyphenethyl)-2-methylpyrrolidine (inhibitor); 4-(2-(4-Methoxyphenylamino)ethyl)-1H-imidazole (inhibitor); SUVN-G1031 (antagonist); (1S,2S)-2-(1H-Imidazol-4-yl)-cyclopentylamine (inhibitor); 1-(2-(naphthalen-2-yl)ethyl)pyrrolidine (inhibitor); FUB 349 (antagonist); 4-((1H-Imidazol-4-yl)methyl)-1-phenylpiperidine (inhibitor); A-331440 (antagonist); (1R,2S)-2-(1H-Imidazol-4-yl)-1-methyl-propylamine (inhibitor); APLYSAMINE (inhibitor); VUF 5207 (agonist); 2-(4-Cyclopropyl-piperazin-1-yl)-quinoline (inhibitor); 2-[2-(1H-Imidazol-4-yl)-cyclopropyl]-ethylamine (inhibitor); 4-(2-(4-Methylphenylamino)ethyl)-1H-imidazole (inhibitor); UCB-2892 (antagonist); 5-ethyl-2-(2-(pyrrolidin-1-yl)ethyl)pyridine (inhibitor); PF-3900422 (antagonist); (R)-1-(4-methoxyphenethyl)-2-methylpyrrolidine (inhibitor); (R)-2-(2-(2-methylpyrrolidin-1-yl)ethyl)phenol (inhibitor); A-317920 (antagonist); ST-1093 (inhibitor); 5-methoxy-2-(2-(pyrrolidin-1-yl)ethyl)-1H-indole (inhibitor); 4-[3-(4-Methoxy-phenoxy)-propyl]-1H-imidazole (inhibitor); 4-[3-(4-Butyl-phenoxy)-propyl]-1H-imidazole (inhibitor); (R)-1-(2-methoxyphenethyl)-2-methylpyrrolidine (inhibitor); 2-(1,4'-bipiperidin-1'-yl)thiazolo[4,5-b]pyridine (inhibitor); Immepip (agonist); 2-(ethoxycarbonyl)-1H-indole-5-carboxylic acid (inhibitor); (R)-1-(4-nitrophenethyl)-2-methylpyrrolidine (inhibitor); (S)-2-methyl-1-(2-p-tolyl-ethyl)-pyrrolidine (inhibitor); 2-(4-Propyl-piperazin-1-yl)-quinoline (inhibitor); GT2394 (antagonist); 4-(2-(3-tert-Butylphenylamino)ethyl)-1H-imidazole (inhibitor); 2-(1,4'-bipiperidin-1'-yl)thiazolo[4,5-c]pyridine (inhibitor); VUF 8328 (agonist); 1-(4-(benzyloxy)phenethyl)pyrrolidine (inhibitor); 4-(3-Phenoxy-propyl)-1H-imidazole (inhibitor); UCL1972 (antagonist); 3-((1H-imidazol-4-yl)methyl)pyridine (inhibitor); 1-(4-nitrophenethyl)pyrrolidine (inhibitor); N-benzyl-4-cyclopentylpiperazine-1-carboxamide (inhibitor); C-[2-(1H-Imidazol-4-yl)-cyclopropyl]-methylamine (inhibitor); (S)-2-(2-(2-methylpyrrolidin-1-yl)ethyl)phenol (inhibitor); EVT-501 (antagonist); (S)-1-(4-methoxyphenethyl)-2-methylpyrrolidine (inhibitor); 2-((2-ethoxyphenoxy)methyl)-4-isopropylmorpholine (inhibitor); VUF 4904 (antagonist); 4-(2-(4-Cyclohexylphenylamino)ethyl)-1H-imidazole (inhibitor); (S)-2-methyl-1-(2-m-tolyl-ethyl)-pyrrolidine (inhibitor); ATH-90879 (antagonist); 4-((1H-imidazol-4-yl)methyl)-1-heptylpiperidine (inhibitor); 4-(6-Cyclopentyl-hex-3-ynyl)-1H-imidazole (inhibitor); 1-(2-methoxyphenethyl)pyrrolidine (inhibitor); 4-Hept-3-ynyl-1H-imidazole (inhibitor); 1-(4-methoxyphenethyl)pyrrolidine (inhibitor)
Investigative: 2-((1H-imidazol-4-yl)methyl)pyridine (inhibitor); 4-(2-(4-tert-Butylphenylamino)ethyl)-1H-imidazole (inhibitor); (R)-4-(2-(2-methylpyrrolidin-1-yl)ethyl)pyridine (inhibitor); N-methyl-2-(pyridin-2-yl)ethanamine (inhibitor); Verongamine (inhibitor); 1-(3-(4-(fluoromethyl)phenoxy)propyl)piperidine (inhibitor); 4-Butyl-1-[3-(phenylpropoxy)propyl]piperidine (inhibitor); Imetit (agonist); [125I]iodophenpropit (antagonist); (R)-alpha-methylhistamine (agonist); (R)-6-(2-(2-methylpyrrolidin-1-yl)ethyl)quinoline (inhibitor); N-[3H]alpha-methylhistamine (agonist); N-[3H]methylhistamine (agonist); JNJ-28583867 (inhibitor); (R)-3-(1H-imidazol-4-yl)propyl sec-butylcarbamate (inhibitor); (1H-indol-2-yl)(piperazin-1-yl)methanone (inhibitor); (S)-alpha-methylhistamine (agonist); N-methylhistamine (agonist); Clobenpropit (antagonist); burimamide (antagonist); 2-(4-Methyl-piperazin-1-yl)-quinoline (inhibitor); CONESSINE (inhibitor); 2-(2-(4-tert-Butylphenylthio)ethyl)-1H-imidazole (inhibitor); impromidine (agonist); Ciproxifan (antagonist); 4-(4-butylpiperidin-1-yl)-1-o-tolylbutan-1-one (inhibitor)

Function: Signals through the inhibition of adenylate cyclase and displays high constitutive activity (spontaneous activity in the absence of agonist). Agonist stimulation of isoform 3 neither modified adenylate cyclase activity nor induced intracellular calcium mobilization. The H3 subclass of histamine receptors could mediate the histamine signals in CNS and peripheral nervous system.
Class: GPCR rhodopsin
Synonyms: Histamine receptor 3; HH3R; GPCR97; G-protein coupled receptor 97; G protein-coupled receptor 97
Gene: HRH3
Target: Histamine H3 receptor (H3R)
